Relations of Homo sapiens SNRPE in curated interaction databases, through Pathway Commons

SNRPE interacts with AAR2 (BioGRID) [PMID 28515276, 33961781]; AKAP7 (IntAct/BioGRID) [PMID 28514442, 33961781]; AQR (IntAct/BioGRID) [PMID 28502770, 28514442, 33961781]; ARHGAP12 (BioGRID) [PMID 32203420]; ARHGAP19 (BioGRID) [PMID 32203420]; ARIH1 (BioGRID) [PMID 33961781]; ARIH2 (BioGRID) [PMID 31253590]; ARMC7 (IntAct) [PMID 33509932]; ATF1 (BioGRID) [PMID 35271311]; ATG13 (BioGRID) [PMID 35271311]; BAG1 (BioGRID) [PMID 34428256]; BAP1 (BioGRID) [PMID 35446349]; BCAS2 (IntAct/BioGRID) [PMID 28502770, 33961781]; BRD2 (BioGRID) [PMID 30554943]; BUD13 (IntAct) [PMID 33509932]; BUD31 (IntAct) [PMID 28502770]; CAND1 (IntAct/BioGRID) [PMID 21145461]; CAPN2 (BioGRID) [PMID 22863883]; CASC3 (IntAct) [PMID 28502770]; CCAR1 (BioGRID) [PMID 35271311]; CCDC12 (IntAct/BioGRID) [PMID 28514442, 33961781]; CCDC97 (BioGRID) [PMID 33961781]; CCNF (BioGRID) [PMID 36114006]; CCP110 (IntAct) [PMID 35709258]; CD2BP2 (IntAct/BioGRID) [PMID 28514442, 28561026, 33961781, 35271311].
SNRPE interacts with CD74 (IntAct/BioGRID) [PMID 30833792]; CDC37 (BioGRID) [PMID 16322212]; CDC40 (IntAct/BioGRID) [PMID 28502770, 28514442, 33961781]; CDC5L (IntAct/BioGRID) [PMID 20467437, 28502770, 28514442, 33509932, 33961781]; CDK2 (BioGRID) [PMID 21319273]; CDK9 (BioGRID) [PMID 26209609]; CENATAC (IntAct/BioGRID) [PMID 28514442, 33961781]; CHERP (IntAct/BioGRID/HPRD) [PMID 12234937, 28514442, 33961781, 35831314]; CHMP4B (BioGRID) [PMID 31586073]; CHMP4C (BioGRID) [PMID 31586073]; CIT (BioGRID) [PMID 31586073]; CLNS1A (IntAct/BioGRID) [PMID 11713266, 18984161, 28514442, 33961781, 35271311, 35831314]; CMTR2 (IntAct/BioGRID) [PMID 28514442, 33961781]; COIL (BioGRID) [PMID 33961781]; COPS5 (IntAct/BioGRID) [PMID 21145461]; CRIPT (IntAct) [PMID 33509932]; CRNKL1 (IntAct/BioGRID) [PMID 28502770, 28514442, 33509932, 33961781]; CTBP1 (IntAct) [PMID 31041561]; CUL1 (IntAct/BioGRID) [PMID 21145461]; CUL2 (IntAct/BioGRID) [PMID 21145461]; CUL3 (IntAct/BioGRID) [PMID 21145461, 35563538]; CUL4A (IntAct/BioGRID) [PMID 21145461]; CUL4B (IntAct/BioGRID) [PMID 21145461, 28225217]; CUL5 (IntAct/BioGRID) [PMID 21145461]; CUL7 (BioGRID) [PMID 24711643].
SNRPE interacts with CWC15 (IntAct/BioGRID) [PMID 28502770, 33509932, 33961781]; CWC22 (IntAct) [PMID 28502770, 33509932]; CWC27 (IntAct) [PMID 33509932]; CWF19L1 (IntAct/BioGRID) [PMID 28514442, 33961781]; CWF19L2 (IntAct/BioGRID) [PMID 28514442, 33961781]; DCPS (BioGRID) [PMID 29478914]; DCUN1D1 (IntAct/BioGRID) [PMID 21145461]; DDRGK1 (BioGRID) [PMID 32807901]; DDX20 (IntAct/BioGRID/HPRD) [PMID 10601333, 24981860, 28514442, 33961781]; DDX23 (IntAct/BioGRID) [PMID 28514442, 33961781]; DDX39B (BioGRID) [PMID 35831314]; DDX41 (IntAct) [PMID 25920683]; DDX42 (IntAct/BioGRID) [PMID 28514442]; DDX46 (IntAct/BioGRID) [PMID 28514442, 33961781, 35831314]; DHX15 (BioGRID/HPRD) [PMID 12234937, 15146077, 35831314]; DHX16 (IntAct) [PMID 33509932]; DHX35 (IntAct/BioGRID) [PMID 28514442, 33961781]; DHX8 (IntAct) [PMID 28502770]; DNAJC8 (HPRD) [PMID 12234937]; DOK2 (IntAct/BioGRID) [PMID 31980649]; DOT1L (BioGRID) [PMID 35850772]; EAPP (IntAct/BioGRID) [PMID 28514442, 28561026, 33961781]; EFTUD2 (IntAct/BioGRID) [PMID 28502770, 28514442, 28515276, 33509932, 33961781, 35271311]; EIF4A3 (IntAct) [PMID 28502770]; EMC9 (BioGRID) [PMID 35271311].
SNRPE interacts with ESR1 (IntAct/BioGRID) [PMID 23403292, 31527615]; ESR2 (BioGRID) [PMID 29509190]; ESS2 (IntAct/BioGRID) [PMID 28514442, 33961781]; EWSR1 (BioGRID) [PMID 24999758]; FN1 (IntAct/BioGRID) [PMID 19738201]; FUS (IntAct/BioGRID) [PMID 23681068, 27460707, 35271311]; FZR1 (BioGRID) [PMID 33306668]; GABARAP (IntAct) [PMID 20562859]; GABARAPL1 (IntAct) [PMID 20562859]; GABARAPL2 (IntAct) [PMID 20562859]; GATA4 (BioGRID) [PMID 35182466]; GCFC2 (IntAct/BioGRID) [PMID 28514442, 33961781]; GEMIN2 (IntAct/DIP/BioGRID) [PMID 18984161, 21816274, 24981860, 26828962, 28514442, 33961781]; GEMIN4 (IntAct/BioGRID) [PMID 10725331, 24981860, 28514442, 33961781]; GEMIN5 (IntAct/BioGRID/HPRD) [PMID 11714716, 28514442, 33961781, 35831314]; GEMIN6 (BIND/IntAct/DIP/BioGRID) [PMID 11748230, 15939020, 24981860, 28514442, 33961781]; GEMIN7 (BIND/BioGRID) [PMID 12065586, 24981860, 33961781]; GEMIN8 (IntAct/BioGRID) [PMID 24981860, 28514442, 33961781]; GGPS1 (BioGRID) [PMID 26344197]; GPATCH1 (IntAct/BioGRID) [PMID 28514442, 33961781]; GPATCH11 (IntAct/BioGRID) [PMID 28514442, 33961781]; GPKOW (IntAct) [PMID 33509932]; H2AC4 (BioGRID) [PMID 27248496]; H2AC8 (BioGRID) [PMID 27248496]; H2AX (BioGRID) [PMID 33961781].
SNRPE interacts with H4C1 (BioGRID) [PMID 30804502]; H4C11 (BioGRID) [PMID 30804502]; H4C12 (BioGRID) [PMID 30804502]; H4C13 (BioGRID) [PMID 30804502]; H4C14 (BioGRID) [PMID 30804502]; H4C15 (BioGRID) [PMID 30804502]; H4C16 (BioGRID) [PMID 30804502]; H4C2 (BioGRID) [PMID 30804502]; H4C3 (BioGRID) [PMID 30804502]; H4C4 (BioGRID) [PMID 30804502]; H4C5 (BioGRID) [PMID 30804502]; H4C6 (BioGRID) [PMID 30804502]; H4C8 (BioGRID) [PMID 30804502]; H4C9 (BioGRID) [PMID 30804502]; HBS1L (HPRD) [PMID 12234937]; HDLBP (BioGRID) [PMID 36244648]; HEXIM1 (BioGRID) [PMID 29845934]; HMG20B (BioGRID) [PMID 35831314]; HRAS (BioGRID) [PMID 8617731, 9154803]; HSP90AA1 (BioGRID) [PMID 16322212]; HSPA1A (BioGRID) [PMID 32687490]; HSPA1B (BioGRID) [PMID 32687490]; HSPA4 (BioGRID) [PMID 16322212]; HSPA5 (BioGRID) [PMID 36042349]; HSPA7 (BioGRID) [PMID 32687490].
SNRPE interacts with HSPA8 (BioGRID) [PMID 32687490]; HSPD1 (BioGRID/HPRD) [PMID 12234937, 35831314]; HTATSF1 (IntAct/BioGRID) [PMID 28514442, 33961781]; IFIT1 (IntAct/BioGRID) [PMID 21642987]; IFIT2 (IntAct/BioGRID) [PMID 21642987]; IFIT3 (IntAct/BioGRID) [PMID 21642987]; IFITM3 (HPRD) [PMID 12234937]; IGF2BP3 (BioGRID) [PMID 35031058]; IK (IntAct/BioGRID) [PMID 28514442]; IKZF1 (BioGRID) [PMID 35583604]; IKZF3 (BioGRID) [PMID 35583604]; IL7R (BioGRID) [PMID 23151878]; ISY1 (IntAct/BioGRID) [PMID 28514442, 33961781]; ITFG1 (BioGRID) [PMID 25437307]; JUN (IntAct) [PMID 25609649]; KBTBD4 (BioGRID) [PMID 33417871]; KCNK3 (IntAct) [PMID 36012204]; KIF14 (BioGRID) [PMID 31586073]; KIF20A (BioGRID) [PMID 31586073]; KIF23 (BioGRID) [PMID 31586073]; LARP7 (BioGRID) [PMID 29845934]; LRRC61 (BioGRID) [PMID 33957083]; LRRK2 (IntAct) [PMID 31046837]; LSM1 (BioGRID) [PMID 26344197, 29395067, 33961781]; LSM10 (BioGRID) [PMID 33961781].
SNRPE interacts with LSM11 (IntAct/BioGRID) [PMID 28514442, 33961781]; LSM2 (BIND/IntAct/BioGRID/HPRD) [PMID 14667819, 15231747, 28514442, 29395067, 33961781]; LSM3 (BIND/IntAct/BioGRID/HPRD) [PMID 15231747, 33961781, 34133714]; LSM4 (BIND/IntAct/BioGRID/HPRD) [PMID 15231747, 29395067, 33961781]; LSM5 (BIND/IntAct/BioGRID/HPRD) [PMID 15231747, 32296183, 33961781, 34133714]; LSM6 (IntAct/BioGRID) [PMID 28514442, 33961781]; LSM7 (BioGRID) [PMID 26344197, 33961781]; LSM8 (BioGRID) [PMID 33961781]; LUC7L2 (BioGRID) [PMID 26344197]; MAGOHB (IntAct) [PMID 28502770]; MAP1LC3A (IntAct) [PMID 20562859]; MAP1LC3B (IntAct) [PMID 20562859]; MAPRE1 (BioGRID) [PMID 22863883]; MAPT (IntAct) [PMID 35063084]; MARCKS (BioGRID) [PMID 34079125]; MCF2L2 (BioGRID) [PMID 32203420]; MEN1 (BioGRID) [PMID 35850772]; MEPCE (IntAct/BioGRID) [PMID 28514442, 29845934, 33961781]; METTL14 (IntAct/BioGRID) [PMID 29507755]; MYC (BioGRID) [PMID 29467282, 35013218, 36424410]; MYCN (BioGRID) [PMID 35013218]; MYO6 (BioGRID) [PMID 24981860]; MYO9A (BioGRID) [PMID 32203420]; NEK4 (IntAct/BioGRID) [PMID 25798074]; NFX1 (BioGRID) [PMID 31059266].
SNRPE interacts with NPC1 (BioGRID) [PMID 33144569]; NR2C2 (BioGRID) [PMID 30463901]; NRG1 (HPRD) [PMID 12234937]; NUPR1 (BioGRID) [PMID 32780723]; OASL (IntAct/BioGRID) [PMID 30833792]; OBSL1 (BioGRID) [PMID 24711643]; OCRL (IntAct/BioGRID) [PMID 32203420]; OLA1 (BioGRID) [PMID 22863883]; P2RY6 (IntAct/BioGRID) [PMID 30833792]; PAK4 (IntAct) [PMID 29100370]; PAXBP1 (IntAct/BioGRID) [PMID 28514442, 33961781]; PCM1 (IntAct/BioGRID) [PMID 26638075]; PDCD7 (IntAct/BioGRID/HPRD) [PMID 15146077, 28514442, 33961781]; PFN2 (BioGRID) [PMID 24981860]; PHB1 (BioGRID) [PMID 27025967]; PHF5A (IntAct/BioGRID/HPRD) [PMID 12234937, 33509932, 35831314]; PLEKHG4B (BioGRID) [PMID 32203420]; PLRG1 (IntAct) [PMID 28502770, 33509932]; PPIE (IntAct/BioGRID) [PMID 28514442, 33961781]; PPIL1 (IntAct) [PMID 28502770]; PPIL2 (IntAct) [PMID 33509932]; PRC1 (BioGRID) [PMID 31586073]; PRKRIP1 (IntAct/BioGRID) [PMID 28502770, 28514442, 33961781, 35831314]; PRMT1 (BioGRID) [PMID 35831314]; PRMT5 (IntAct/BioGRID) [PMID 28514442, 33961781, 35831314].
SNRPE interacts with PRNP (BioGRID) [PMID 36543142]; PRP4K (BioGRID) [PMID 35271311]; PRPF19 (IntAct) [PMID 28502770]; PRPF3 (IntAct/BioGRID) [PMID 28514442, 33961781]; PRPF31 (IntAct/BioGRID) [PMID 28514442, 33961781, 35831314]; PRPF4 (IntAct/BioGRID) [PMID 28514442, 33961781]; PRPF6 (IntAct/BioGRID) [PMID 28514442, 33961781]; PRPF8 (IntAct/BioGRID) [PMID 22939629, 26344197, 28502770, 28514442, 28515276, 33509932 and 2 more]; PTBP3 (IntAct) [PMID 22575643]; PUF60 (BioGRID) [PMID 35831314]; RAF1 (BioGRID) [PMID 36244648]; RAN (IntAct) [PMID 29748336]; RASA1 (IntAct/BioGRID) [PMID 31980649]; RBM17 (BioGRID/HPRD) [PMID 12234937, 33961781, 35831314]; RBM22 (IntAct/BioGRID) [PMID 28502770, 28514442, 33961781]; RBM39 (BioGRID) [PMID 28302793]; RBM42 (IntAct/BioGRID) [PMID 28514442, 33961781]; RBM48 (IntAct) [PMID 33509932]; RBM5 (IntAct/BioGRID) [PMID 28514442]; RBM8A (IntAct) [PMID 28502770]; RBMX2 (IntAct) [PMID 33509932]; RBX1 (BioGRID) [PMID 30349055]; RC3H1 (BioGRID) [PMID 30209976]; RC3H2 (BioGRID) [PMID 30209976]; RECQL4 (BioGRID) [PMID 29229926].
SNRPE interacts with REST (BioGRID) [PMID 27976729]; RET (BioGRID) [PMID 26638075]; RIOK1 (BioGRID) [PMID 21081503]; RNF113A (IntAct) [PMID 33509932]; RNF181 (BioGRID) [PMID 29511261]; RNF43 (BioGRID) [PMID 34702444]; RNPC3 (IntAct/BioGRID) [PMID 28514442, 33961781]; RPS6KB2 (BioGRID) [PMID 25324306]; RRP1B (IntAct) [PMID 20926688]; RSRC1 (IntAct/BioGRID) [PMID 28514442, 33961781]; SART1 (IntAct/BioGRID) [PMID 28514442, 33961781]; SART3 (IntAct/BioGRID) [PMID 28514442, 33961781]; SCNM1 (IntAct) [PMID 33509932]; SF1 (IntAct) [PMID 26420826]; SF3A1 (IntAct/BioGRID/HPRD) [PMID 12234937, 28514442, 33961781, 35271311, 35831314]; SF3A2 (IntAct/BioGRID/HPRD) [PMID 12234937, 17332742, 28514442, 33961781, 35831314]; SF3A3 (IntAct/BioGRID) [PMID 28514442, 33961781, 35831314]; SF3B1 (IntAct/BioGRID/HPRD) [PMID 12234937, 15146077, 28514442, 33509932, 33961781, 35271311 and 1 more]; SF3B2 (IntAct/BioGRID) [PMID 28514442, 33509932, 33961781, 35831314]; SF3B3 (IntAct/BioGRID/HPRD) [PMID 12234937, 28514442, 33509932, 33961781, 35831314]; SF3B4 (IntAct/BioGRID/HPRD) [PMID 12234937, 28514442, 33509932, 33961781, 35831314]; SF3B5 (IntAct/BioGRID/HPRD) [PMID 12234937, 28514442, 33509932, 33961781]; SF3B6 (IntAct/BioGRID/HPRD) [PMID 12234937, 15146077, 28514442, 33509932, 33961781, 35271311 and 1 more]; SHLD3 (IntAct) [PMID 29656893]; SLC15A3 (IntAct/BioGRID) [PMID 30833792].
SNRPE interacts with SLC4A1AP (IntAct/BioGRID) [PMID 28514442, 33961781]; SLFN11 (BioGRID) [PMID 33536335]; SLU7 (IntAct) [PMID 28502770]; SMN1 (IntAct/BioGRID/HPRD) [PMID 9323129, 10556282, 18984161, 21816274, 24981860, 28514442 and 1 more]; SMN2 (IntAct/BioGRID/HPRD) [PMID 9323129, 10556282, 18984161, 21816274, 24981860, 28514442 and 1 more]; SMNDC1 (BioGRID/HPRD) [PMID 12234937, 35831314]; SNIP1 (IntAct) [PMID 33509932]; SNRNP200 (IntAct/BioGRID) [PMID 26344197, 28502770, 28514442, 33509932, 33961781]; SNRNP25 (HPRD) [PMID 15146077]; SNRNP27 (IntAct/BioGRID) [PMID 28514442, 33961781]; SNRNP35 (IntAct/BioGRID/HPRD) [PMID 15146077, 28514442, 33961781]; SNRNP40 (IntAct/BioGRID) [PMID 22939629, 28502770, 28514442, 33509932, 33961781, 37689310]; SNRNP48 (IntAct/BioGRID) [PMID 28514442, 33961781]; SNRNP70 (IntAct/DIP/BioGRID) [PMID 19325628, 22939629, 24981860, 26828962, 28514442, 29802200 and 2 more]; SNRPA (IntAct/BioGRID) [PMID 28514442, 33961781, 35271311, 35831314]; SNRPA1 (IntAct/BioGRID/HPRD) [PMID 12234937, 28502770, 28514442, 33961781, 35831314]; SNRPB (IntAct/DIP/BioGRID/HPRD) [PMID 12234937, 18984161, 19325628, 21516107, 22939629, 26828962 and 6 more]; SNRPB2 (IntAct/BioGRID/HPRD) [PMID 12234937, 28502770, 28514442, 33961781, 35271311, 35831314]; SNRPC (IntAct/DIP/BioGRID) [PMID 19325628, 22939629, 33961781, 35271311]; SNRPD1 (IntAct/DIP/BioGRID/HPRD) [PMID 12234937, 15146077, 18984161, 19325628, 21516107, 21816274 and 8 more]; SNRPD2 (BIND/IntAct/DIP/BioGRID/HPRD) [PMID 9417867, 12234937, 15146077, 18984161, 19325628, 21516107 and 11 more]; SNRPD3 (BIND/IntAct/DIP/BioGRID/HPRD) [PMID 9417867, 12234937, 15146077, 18984161, 19325628, 21516107 and 7 more]; SNRPF (BIND/IntAct/DIP/BioGRID/HPRD) [PMID 9417867, 15146077, 18984161, 19325628, 21516107, 21816274 and 11 more]; SNRPG (BIND/IntAct/DIP/BioGRID/HPRD) [PMID 9417867, 12234937, 15146077, 18984161, 19325628, 21516107 and 8 more]; SNRPGP15 (IntAct/BioGRID) [PMID 28514442, 33961781].
SNRPE interacts with SNRPN (IntAct/BioGRID) [PMID 28514442, 33961781]; SNUPN (IntAct/BioGRID) [PMID 28514442, 33961781, 35271311]; SNW1 (IntAct/BioGRID) [PMID 28502770, 28514442, 33509932, 33961781]; SQSTM1 (BioGRID) [PMID 34079125]; SRPK2 (BioGRID) [PMID 33961781]; SRRM1 (IntAct/BioGRID) [PMID 16159877, 22939629, 33509932]; SRRM2 (IntAct) [PMID 28502770, 33509932]; SRSF1 (BioGRID/HPRD) [PMID 12234937, 35831314]; SRSF7 (BioGRID/HPRD) [PMID 15146077, 35831314]; SSB (BioGRID) [PMID 35271311]; STARD8 (BioGRID) [PMID 32203420]; STRAP (IntAct/BioGRID/HPRD) [PMID 15848170, 24981860, 35831314]; SYF2 (IntAct/BioGRID) [PMID 28502770, 28514442, 33961781]; TAF15 (BioGRID) [PMID 29884807]; TBC1D9 (IntAct/BioGRID) [PMID 26496610]; TBX5 (BioGRID) [PMID 35182466]; TFIP11 (IntAct/BioGRID) [PMID 28514442, 33961781]; TGS1 (IntAct/BioGRID) [PMID 28514442, 33961781]; TIPARP (BioGRID) [PMID 35439318]; TNF (BioGRID) [PMID 27545878]; TOE1 (IntAct/BioGRID) [PMID 28514442, 33961781]; TOP2B (BioGRID) [PMID 22939629]; TRAP1 (HPRD) [PMID 12234937]; TRIM31 (BioGRID) [PMID 34650049]; TRIM67 (BioGRID) [PMID 36215168].
SNRPE interacts with TSSC4 (IntAct/BioGRID) [PMID 28514442, 33961781]; TUT1 (IntAct/BioGRID) [PMID 28514442, 33961781]; TXNL4A (BioGRID) [PMID 33961781]; TXNL4B (BioGRID) [PMID 33961781]; U2AF2 (BioGRID) [PMID 35831314]; U2SURP (IntAct/BioGRID/HPRD) [PMID 12234937, 28514442, 33961781, 35831314]; UBE2M (BioGRID) [PMID 28581483]; UBE2O (BioGRID) [PMID 36273042]; UBL4A (BioGRID) [PMID 23246001]; UBQLN2 (BioGRID) [PMID 33277362]; UBR5 (BioGRID) [PMID 31365120]; UFL1 (BioGRID) [PMID 32807901]; UNC93B1 (IntAct/BioGRID) [PMID 30833792]; UNK (BioGRID) [PMID 25737280]; USP39 (BioGRID) [PMID 33961781]; VCL (BIND) [PMID 15163412]; VIRMA (BioGRID) [PMID 29507755]; VRK1 (BioGRID) [PMID 28927264]; WBP4 (BioGRID) [PMID 33961781]; WDR5 (BioGRID) [PMID 33022573]; WDR77 (IntAct/BioGRID/HPRD) [PMID 11756452, 35831314]; WDR83 (IntAct/BioGRID) [PMID 28514442, 33961781]; XAB2 (IntAct/BioGRID) [PMID 28502770, 28514442, 33961781]; YBX1 (BioGRID/HPRD) [PMID 15146077, 35831314]; YWHAH (BioGRID) [PMID 11969417].
SNRPE interacts with YWHAQ (BioGRID) [PMID 15161933]; YWHAZ (BioGRID) [PMID 22863883]; ZC3H18 (IntAct/BioGRID) [PMID 29298432]; ZCRB1 (BioGRID) [PMID 33961781]; ZGPAT (IntAct/BioGRID) [PMID 28514442, 28878014]; ZMAT5 (IntAct/BioGRID) [PMID 28514442, 33961781]; ZMYM4 (IntAct/BioGRID) [PMID 27705803]; ZNF830 (IntAct/BioGRID) [PMID 28514442, 33961781]; ZRANB1 (BioGRID) [PMID 35944360]; ZRSR2 (IntAct/BioGRID/HPRD) [PMID 15146077, 28514442, 33961781].
SNRPE is in a complex with ACIN1 (CORUM) [PMID 12226669]; ALYREF (CORUM) [PMID 11991638, 12226669]; AQR (CORUM) [PMID 11991638, 12226669]; BCAS2 (CORUM) [PMID 12226669]; BUD13 (IntAct/CORUM) [PMID 12226669, 14681455, 30765414, 31744343]; BUD31 (CORUM) [PMID 12226669]; CACTIN (CORUM) [PMID 11991638, 12226669]; CD2BP2 (CORUM) [PMID 12226669]; CDC40 (CORUM) [PMID 11991638, 12226669]; CDC5L (CORUM) [PMID 11991638, 12226669]; CDK12 (CORUM) [PMID 12226669]; CFAP20 (CORUM) [PMID 12226669]; CHERP (CORUM) [PMID 12234937]; CIRBP (CORUM) [PMID 12226669]; CLNS1A (CORUM) [PMID 11713266]; CPSF6 (CORUM) [PMID 12226669]; CRNKL1 (CORUM) [PMID 11991638, 12226669]; CTNNBL1 (CORUM) [PMID 12226669]; CWC15 (CORUM) [PMID 11991638, 12226669]; CWC22 (CORUM) [PMID 11991638, 12226669]; CWC27 (CORUM) [PMID 11991638]; DDX17 (CORUM) [PMID 12226669]; DDX20 (CORUM) [PMID 10601333, 11748230, 17178713]; DDX23 (IntAct/CORUM) [PMID 11991638, 12226669, 14681455, 26912367, 30765414, 30975767]; DDX39B (CORUM) [PMID 12226669].
SNRPE is in a complex with DDX3X (CORUM) [PMID 12226669]; DDX41 (CORUM) [PMID 11991638, 12226669]; DDX46 (IntAct/CORUM) [PMID 12226669, 12234937, 14681455, 30765414, 31744343]; DDX5 (CORUM) [PMID 11991638, 12226669]; DHX15 (CORUM) [PMID 12226669, 12234937, 15146077]; DHX16 (CORUM) [PMID 12226669]; DHX35 (CORUM) [PMID 11991638]; DHX38 (CORUM) [PMID 11991638, 12226669]; DHX8 (CORUM) [PMID 11991638, 12226669]; DHX9 (CORUM) [PMID 12226669]; DNAJC8 (CORUM) [PMID 12226669, 12234937]; EFTUD2 (IntAct/CORUM) [PMID 11991638, 12226669, 14681455, 26912367, 30765414, 30975767]; EIF4A3 (CORUM) [PMID 11991638, 12226669]; ESS2 (CORUM) [PMID 11991638, 12226669]; FRG1 (CORUM) [PMID 11991638]; GEMIN2 (CORUM) [PMID 9323129, 10601333, 11748230, 17178713]; GEMIN4 (CORUM) [PMID 11748230, 17178713]; GEMIN5 (CORUM) [PMID 11748230, 17178713]; GEMIN6 (CORUM) [PMID 11748230, 17178713]; GEMIN7 (CORUM) [PMID 11748230, 17178713]; GEMIN8 (CORUM) [PMID 17178713]; GPATCH1 (CORUM) [PMID 11991638]; HMG20B (CORUM) [PMID 12234937]; HNRNPA1 (CORUM) [PMID 11991638]; HNRNPA2B1 (CORUM) [PMID 11991638].
SNRPE is in a complex with HNRNPA3 (CORUM) [PMID 11991638]; HNRNPC (CORUM) [PMID 11991638]; HNRNPF (CORUM) [PMID 11991638]; HNRNPH1 (CORUM) [PMID 11991638]; HNRNPK (CORUM) [PMID 11991638]; HNRNPM (CORUM) [PMID 11991638]; HNRNPR (CORUM) [PMID 11991638]; HNRNPU (CORUM) [PMID 11991638]; HSPD1 (CORUM) [PMID 12234937]; HTATSF1 (IntAct/CORUM) [PMID 12226669, 14681455, 30765414, 31744343]; IGF2BP3 (CORUM) [PMID 12226669]; IK (CORUM) [PMID 12226669]; ISY1 (CORUM) [PMID 11991638, 12226669]; LSM10 (IntAct/CORUM) [PMID 12975319, 14681455, 15526162, 31819999, 32029631]; LSM11 (IntAct/CORUM) [PMID 12975319, 14681455, 15526162, 31819999, 32029631]; LSM2 (IntAct/CORUM) [PMID 11991638, 12226669, 14681455, 26912367, 30765414, 30975767]; LSM3 (IntAct/CORUM) [PMID 11991638, 12226669, 14681455, 26912367, 30765414, 30975767]; LSM4 (IntAct/CORUM) [PMID 12226669, 14681455, 26912367, 30765414, 30975767]; LSM5 (IntAct) [PMID 14681455, 26912367, 30765414, 30975767]; LSM6 (IntAct/CORUM) [PMID 12226669, 14681455, 26912367, 30765414, 30975767]; LSM7 (IntAct/CORUM) [PMID 12226669, 14681455, 26912367, 30765414, 30975767]; LSM8 (IntAct) [PMID 14681455, 26912367, 30765414, 30975767]; LUC7L3 (CORUM) [PMID 12226669]; MAGOH (CORUM) [PMID 11991638, 12226669]; MFAP1 (CORUM) [PMID 12226669].
SNRPE is in a complex with MOV10 (CORUM) [PMID 12226669]; MTREX (CORUM) [PMID 11991638, 12226669]; NCBP1 (CORUM) [PMID 12226669]; NCBP2 (CORUM) [PMID 12226669]; NUDT21 (CORUM) [PMID 12226669]; PABPC1 (CORUM) [PMID 11991638, 12226669]; PAXBP1 (CORUM) [PMID 12226669]; PDCD7 (CORUM) [PMID 15146077]; PHF5A (IntAct/CORUM) [PMID 12234937, 14681455, 30765414, 31744343]; PLRG1 (CORUM) [PMID 11991638, 12226669]; PNN (CORUM) [PMID 11991638]; PPIE (CORUM) [PMID 11991638, 12226669]; PPIH (CORUM) [PMID 12226669]; PPIL1 (CORUM) [PMID 11991638, 12226669]; PPIL2 (CORUM) [PMID 12226669]; PPIL3 (CORUM) [PMID 11991638, 12226669]; PPM1G (CORUM) [PMID 12226669]; PPWD1 (CORUM) [PMID 11991638, 12226669]; PRKRIP1 (CORUM) [PMID 15146077]; PRP4K (CORUM) [PMID 11991638, 12226669]; PRPF18 (CORUM) [PMID 12226669]; PRPF19 (CORUM) [PMID 11991638, 12226669]; PRPF3 (CORUM) [PMID 12226669]; PRPF31 (IntAct/CORUM) [PMID 12226669, 14681455, 26912367, 30765414, 30975767]; PRPF4 (IntAct/CORUM) [PMID 12226669, 14681455, 26912367, 30765414, 30975767].
SNRPE is in a complex with PRPF40A (CORUM) [PMID 12226669]; PRPF6 (IntAct/CORUM) [PMID 11991638, 12226669, 14681455, 26912367, 30765414, 30975767]; PRPF8 (IntAct/CORUM) [PMID 11991638, 12226669, 14681455, 15146077, 26912367, 30765414 and 1 more]; PUF60 (CORUM) [PMID 12226669, 12234937]; RALY (CORUM) [PMID 11991638]; RBM15 (CORUM) [PMID 12226669]; RBM17 (CORUM) [PMID 12226669, 12234937]; RBM22 (CORUM) [PMID 11991638, 12226669]; RBM25 (CORUM) [PMID 12226669]; RBM39 (CORUM) [PMID 12226669]; RBM42 (IntAct) [PMID 14681455, 26912367, 30765414, 30975767]; RBM8A (CORUM) [PMID 11991638, 12226669]; RBMX (CORUM) [PMID 11991638]; RBMX2 (IntAct) [PMID 14681455, 30765414, 31744343]; RNPC3 (CORUM) [PMID 15146077]; RNPS1 (CORUM) [PMID 12226669]; SART1 (IntAct/CORUM) [PMID 11991638, 12226669, 14681455, 26912367, 30765414, 30975767]; SF1 (CORUM) [PMID 12226669]; SF3A1 (IntAct/CORUM) [PMID 11991638, 12226669, 12234937, 14681455, 30765414, 31744343]; SF3A2 (IntAct/CORUM) [PMID 11991638, 12226669, 12234937, 14681455, 30765414, 31744343]; SF3A3 (IntAct/CORUM) [PMID 11991638, 12226669, 12234937, 14681455, 30765414, 31744343]; SF3B1 (IntAct/CORUM) [PMID 11991638, 12226669, 12234937, 14681455, 15146077, 30765414 and 1 more]; SF3B2 (IntAct/CORUM) [PMID 11991638, 12226669, 12234937, 14681455, 15146077, 30765414 and 1 more]; SF3B3 (IntAct/CORUM) [PMID 11991638, 12226669, 12234937, 14681455, 15146077, 30765414 and 1 more]; SF3B4 (IntAct/CORUM) [PMID 12226669, 12234937, 14681455, 15146077, 30765414, 31744343].
SNRPE is in a complex with SF3B5 (IntAct/CORUM) [PMID 12234937, 14681455, 15146077, 30765414, 31744343]; SF3B6 (IntAct/CORUM) [PMID 12226669, 12234937, 14681455, 15146077, 30765414, 31744343]; SLU7 (CORUM) [PMID 11991638, 12226669]; SMN1 (CORUM) [PMID 9323129, 10601333, 17178713]; SMN2 (CORUM) [PMID 9323129, 10601333, 17178713]; SMNDC1 (CORUM) [PMID 12226669, 12234937]; SMU1 (CORUM) [PMID 12226669]; SNIP1 (IntAct) [PMID 14681455, 30765414, 31744343]; SNRNP200 (IntAct/CORUM) [PMID 11991638, 12226669, 14681455, 26912367, 30765414, 30975767]; SNRNP25 (CORUM) [PMID 15146077]; SNRNP27 (IntAct/CORUM) [PMID 12226669, 14681455, 26912367, 30765414, 30975767]; SNRNP35 (CORUM) [PMID 15146077]; SNRNP40 (IntAct/CORUM) [PMID 11991638, 12226669, 14681455, 26912367, 30765414, 30975767]; SNRNP48 (CORUM) [PMID 15146077]; SNRNP70 (IntAct/CORUM) [PMID 12226669, 14681455, 21113136, 30765414, 33677607]; SNRPA (IntAct/CORUM) [PMID 11748230, 12226669, 14681455, 21113136, 26912367, 30765414 and 2 more]; SNRPA1 (IntAct/CORUM) [PMID 11991638, 12226669, 12234937, 14681455, 30765414, 31744343]; SNRPB (IntAct/CORUM) [PMID 9323129, 10601333, 11713266, 11748230, 11991638, 12226669 and 15 more]; SNRPB2 (IntAct/CORUM) [PMID 11991638, 12226669, 12234937, 14681455, 30765414, 31744343]; SNRPC (IntAct/CORUM) [PMID 12226669, 14681455, 21113136, 30765414, 33677607]; SNRPD1 (IntAct/CORUM) [PMID 9323129, 10601333, 11713266, 11748230, 11991638, 12226669 and 11 more]; SNRPD2 (IntAct/CORUM) [PMID 9323129, 10601333, 11713266, 11748230, 11991638, 12226669 and 11 more]; SNRPD3 (IntAct/CORUM) [PMID 9323129, 10601333, 11713266, 11748230, 11991638, 12226669 and 15 more]; SNRPF (IntAct/CORUM) [PMID 9020971, 10601333, 11713266, 11748230, 11991638, 12226669 and 15 more]; SNRPG (IntAct/CORUM) [PMID 9020971, 10601333, 11713266, 11748230, 11991638, 12226669 and 15 more].
SNRPE is in a complex with SNRPN (CORUM) [PMID 11748230]; SNU13 (IntAct/CORUM) [PMID 12226669, 14681455, 26912367, 30765414, 30975767]; SNW1 (CORUM) [PMID 11991638, 12226669]; SPEN (CORUM) [PMID 12226669]; SRRM1 (CORUM) [PMID 11991638, 12226669]; SRRM2 (CORUM) [PMID 11991638, 12226669]; SRRT (CORUM) [PMID 12226669]; SRSF1 (CORUM) [PMID 11991638, 12226669, 12234937]; SRSF11 (CORUM) [PMID 12226669]; SRSF2 (CORUM) [PMID 12226669]; SRSF3 (CORUM) [PMID 12226669]; SRSF4 (CORUM) [PMID 12226669]; SRSF5 (CORUM) [PMID 12226669]; SRSF6 (CORUM) [PMID 12226669]; SRSF7 (CORUM) [PMID 12226669, 15146077]; SRSF9 (CORUM) [PMID 12226669]; STRAP (CORUM) [PMID 17178713]; SYF2 (CORUM) [PMID 11991638, 12226669]; SYNCRIP (CORUM) [PMID 11991638]; TCERG1 (CORUM) [PMID 12226669]; TFIP11 (CORUM) [PMID 11991638, 12226669]; THOC1 (CORUM) [PMID 12226669]; THOC2 (CORUM) [PMID 12226669]; THOC3 (CORUM) [PMID 12226669]; THOC5 (CORUM) [PMID 12226669].
SNRPE is in a complex with THOC6 (CORUM) [PMID 12226669]; THOC7 (CORUM) [PMID 12226669]; TOE1 (CORUM) [PMID 15146077]; TRA2B (CORUM) [PMID 12226669]; TRAP1 (CORUM) [PMID 12234937]; TRIR (CORUM) [PMID 12226669]; TXNL4A (IntAct/CORUM) [PMID 12226669, 14681455, 26912367, 30765414, 30975767]; U2AF1 (CORUM) [PMID 11991638, 12226669, 12234937]; U2AF2 (CORUM) [PMID 12226669, 12234937]; U2SURP (CORUM) [PMID 12226669, 12234937]; USP39 (IntAct/CORUM) [PMID 12226669, 14681455, 26912367, 30765414, 30975767]; VIRMA (CORUM) [PMID 12226669]; WBP11 (CORUM) [PMID 12226669]; WDR83 (CORUM) [PMID 11991638]; WTAP (CORUM) [PMID 12226669]; XAB2 (CORUM) [PMID 11991638, 12226669]; YBX1 (CORUM) [PMID 15146077]; ZCCHC8 (CORUM) [PMID 11991638]; ZCRB1 (CORUM) [PMID 15146077]; ZMAT5 (CORUM) [PMID 15146077]; ZNF207 (CORUM) [PMID 12226669]; ZRSR2 (CORUM) [PMID 15146077].